Disease: Severe depression
Species: Homo sapiens
Database: DisGeNET, curated associations
UMLS: C0588008
Class: Mental or Behavioral Dysfunction

Associated genes (5):
- ESR2 (estrogen receptor 2): score 0.31; PSYGENET; 1 papers
- MTR (5-methyltetrahydrofolate-homocysteine methyltransferase): score 0.31; PSYGENET; 1 papers
- SLC6A4 (solute carrier family 6 member 4): score 0.31; PSYGENET; 1 papers
- CALM2 (calmodulin 2): score 0.30; PSYGENET; 1 papers
- HTR1A (5-hydroxytryptamine receptor 1A): score 0.30; PSYGENET; 1 papers
